# VENTX (VENT homeobox)

Organism: Homo sapiens
Source: ChEA3 tissue library, cervix
Content: genes co-expressed with the factor in samples of this tissue

Co-expressed genes (300):
TMEM191C, MPEG1, CHMP4A, PTMAP5, ARHGEF38, CCDC146, SERTAD4BP, DISC1, MEF2C, FAM107A, FRRS1L, LASP1NB, AMY1B, IFNG, RP11-291L22.9, PDXDC2P, SMIM31, AC093642.5, C10orf143, RPS10P2, HLA-DPB2, PKD2L2, RP11-643G16.4, RP11-6L6.2, RP11-52B19.10,
RP11-330M2.4, RP11-506B6.7, RPS4Y1, KCP, ANG, CWC15, PIGBOS1, AC000095.12, ADIPOQ, PPP2R2D, FAM153B, ADH1B, TPRG1, CEP164P1, DCDC1, C15orf61, RPS10P14, ZNF345, ARMCX4, TIE1, AGAP7P, CAPN5, KCNN3, CD96, TRAC,
SMIM26, RP11-295P9.13, SASH3, RP11-756A22.7, RPL23AP32, MICE, CDH6, TAL1, RP11-111F5.5, RP1-37E16.12, TSGA13, NCKAP1L, ZNF564, ACMSD, RPS9P1, MED4, PARM1, LRRC74BNL, AGAP9, SCNN1G, ICA1, CHST6, ACYP2, SUGT1, RP11-497H16.7,
GABARAP, GTF2IP7, EXO5, PRPF18, UBE2Q2P1, AAMDC, SPAAR, ANKRD18CP, ZNF19, RP1-283E3.4, XKR5, ADRA1A, TRDC, HRH2, ASRGL1, RP11-74C1.2, TMEM258, PLEKHO1, AMY1A, SRP54-AS1, SIGLEC14, RAB40B, TZMP1, SRARP, ZNF154,
ELN, SAA2, RP11-434D12.1, TMEM231, CTXND1, MT3, SAXO2, GSTM5, FLVCR2, LCE3A, C3orf86P, FAM153CP, NBDY, FAM25A, RP13-644M16.4, RP11-104G3.2, GBGT1, VN1R34P, GHRL, RPL23AP11, HYDIN, SLIT3, HERC2P4, ELMO1, ZC3H6,
GATM, IGKV1-35, RP11-74M13.6, VN1R40P, BEAN1, TRPV2, FAM25BP, PRSS3P2, OR10G2, RHEX, SCN7A, SRD5A3, TRBV11-3, IL21R, BPHL, TMEM128, RP11-179A10.3, RPL23AP87, VASH1, AC007237.2, ZFP92, TRAJ54, SLC18A2, TAC4, SEPTIN7P6,
DET1, CIDEC, OR2AT1P, H3C6, RP11-368M16.7, FAM166AP4, APBA1, ATP1A2, DIP2C-AS1, TPST2, PIK3R6, ZNF813, CROCCP3, LEF1, MISFA, FAM25G, OR1R1, CAVIN2, RP11-143N13.4, DEFA5, AMZ1, TRGV3, SPECC1L-ADORA2A, OR51C1, UBE2L5,
TFF3, COQ10A, SLC8A1, NKD1, IFT38, IRAK3, SLC16A12, MAGI2, RP11-132M7.2, LINC00674, ARSLP1, BACH2, GRM5, AC087499.9, CCDC32, BMS1P7, VENTXP7, USP17L1, CELF6, ZNF536, RP11-505K9.4, OR7E140P, RP11-701H24.9, RP11-351O2.2, RPL23AP53,
SBSPON, FXYD6, RPS21P4, AL135791.1, RP11-294C11.3, PLD5, LILRP2, DASS-23B5.1, SPINK7, OR5AH1P, PAIP2, BLNK, ZNF816, AC171558.1, OR5H6, AKTIP, FRG1HP, RP11-106M3.2, WASHC2FP, AC108938.5, RP11-583F24.7, ADAP2, TIRAP, FMO2, SSUH2,
OR8B10P, ZBTB16, RP11-294C11.1, CAPN3, SNX20, RP11-294C11.9, CH17-212P11.5, ROCK1, FXYD2, SLC25A51, CYP4A27P, AC007327.6, RP11-1267H10.4, CUBN, CLCP1, RP11-322N21.2, RP11-108M9.5, RP11-241I20.5, CLSTN2, CAMK2A, RP11-218C23.1, R3HDM2P1, TRGV4, RP11-1223D19.1, OR4N3P,
CTD-2302A16.2, TPTE2P5, RP5-867C24.1, CLCA1, SLC28A2, KCTD14, SUGT1P3, IGKJ3, CD101, ZNF876P, RP11-1036E20.7, EEF1DP2, GLYATL1P1, AC129778.2, RNASE4, IL9R, RP4-809F18.1, TRAV8-3, DNAAF4, LAP3, RP11-294C11.11, CCDC180, CCND2P1, ANKRD36BP1, OR7E101P,
RNF186, SLC5A1, VPS11, DNAJB13, PARP4P3, HCG22, OR5BT1P, ACSM5P1, BRWD1P2, PRSS2, CCDC179, RSU1P3, IGKJ2, TRGV1, RP11-502M1.1, CYP4F24P, REG3A, OR52V1P, PGAM2, CTD-2285G11.1, LINC02572, PFN1P10, ANTXRLP1, PNOC, FAM3D
